# loperamide

Organism: Homo sapiens
Source: DrugCentral

Targets (30):
- TEK (TEK receptor tyrosine kinase): pKd 5.23; kinase
- ADRB2 (adrenoceptor beta 2): pKi 5.685; gpcr
- SIGMAR1 (sigma receptor chaperone 1): pKi 6.578; membrane receptor
- SSTR5 (somatostatin receptor 5): pKi 5.345; gpcr
- CACNA1A (calcium voltage-gated channel subunit alpha1 A): ion channel
- GRIN2C (glutamate ionotropic receptor NMDA type subunit 2C): ion channel
- CALM3 (calmodulin 3): cytosolic other
- SCN1A (sodium voltage-gated channel alpha subunit 1): pIC50 6.57; ion channel
- MEN1 (menin 1): pIC50 4.16; unclassified
- GRIN2A (glutamate ionotropic receptor NMDA type subunit 2A): ion channel
- OPRK1 (opioid receptor kappa 1): pKi 6.81; gpcr
- HRH1 (histamine receptor H1): pIC50 5.699; gpcr
- CALM1 (calmodulin 1): cytosolic other
- GRIN2D (glutamate ionotropic receptor NMDA type subunit 2D): ion channel
- SCN2A (sodium voltage-gated channel alpha subunit 2): pIC50 6.57; ion channel
- OPRM1 (opioid receptor mu 1): agonist; mechanism of action; pKi 8.824; gpcr
- DRD3 (dopamine receptor D3): pKi 6.343; gpcr
- SLC6A4 (solute carrier family 6 member 4): pKi 5.932; transporter
- GRIN2B (glutamate ionotropic receptor NMDA type subunit 2B): ion channel
- SCN5A (sodium voltage-gated channel alpha subunit 5): pIC50 6.62; ion channel
- CALM2 (calmodulin 2): cytosolic other
- ADRA1D (adrenoceptor alpha 1D): pKi 5.599; gpcr
- HTR2B (5-hydroxytryptamine receptor 2B): pKi 5.583; gpcr
- OPRD1 (opioid receptor delta 1): pKi 6.91; gpcr
- CYP2D6 (cytochrome P450 family 2 subfamily D member 6 (gene/pseudogene)): pIC50 5.699; enzyme
- SCN3A (sodium voltage-gated channel alpha subunit 3): pIC50 6.57; ion channel
- CES2 (carboxylesterase 2): pIC50 5.39; enzyme
- SLC22A1 (solute carrier family 22 member 1): pIC50 4.63; transporter
- HRH2 (histamine receptor H2): pKi 5.519; gpcr
- AOX1 (aldehyde oxidase 1): pIC50 5; enzyme
